Sec61b
Mus musculus, miEAA, miRTarBase mature

microRNAs (5):
mmu-miR-1896, mmu-miR-34b-3p, mmu-miR-369-3p, mmu-miR-374c-5p, mmu-miR-698-3p
